cullin family protein binding
Xenopus tropicalis, Gene Ontology annotations

Binding to a member of the cullin family, hydrophobic proteins that act as scaffolds for ubiquitin ligases (E3).

Identifier: GO:0097602
Parent terms: is a protein binding
Aspect: molecular function
Evidence codes: IBA biological aspect of ancestor; IEA electronic annotation; ISS sequence or structural similarity

Genes annotated directly (4):
- anapc11 (anaphase promoting complex subunit 11): enables, IEA; IBA
- dcun1d1 (DCN1, defective in cullin neddylation 1, domain containing 1): enables, IEA; IBA
- dcun1d2 (DCN1, defective in cullin neddylation 1, domain containing 2): enables, IEA; IBA
- dcun1d3 (DCN1, defective in cullin neddylation 1, domain containing 3): enables, ISS; IBA

Genes annotated directly: enables, IBA (8):
- klhl36 (kelch like family member 36)
- kctd2 (potassium channel tetramerization domain containing 2)
- rbx1 (ring-box 1, E3 ubiquitin protein ligase)
- dcun1d5 (DCN1, defective in cullin neddylation 1, domain containing 5)
- ccdc22 (coiled-coil domain containing 22)
- kctd5 (potassium channel tetramerization domain containing 5)
- rnf7 (ring finger protein 7)
- kctd17 (potassium channel tetramerization domain containing 17)
